Mycobacterium Malmoense
Homo sapiens, Enrichr library Rare Diseases GeneRIF ARCHS4 Predictions

Set type: genes associated with a disease
Resource: https://www.ncbi.nlm.nih.gov/gene/about-generif

Genes (200):
ACTR2, ADA2, ADAMTSL4, ADCY7, ADGRE4P, AL513122.2, ALOX15, ALOX5, AOAH, APBB1IP, APOBR, ARAP1, ARHGAP30, ARHGAP31, ARHGAP45, ARRB2, ATP2A3, BCL6, BLTP2, C11orf21, C19orf38, C1orf162, CARD9, CCDC88B, CCL17,
CCL22, CCND3, CCR1, CD1A, CD1B, CD1C, CD1E, CD209, CD300LB, CD33, CD4, CD53, CD74, CD86, CFP, CHST11, CIITA, CLEC10A, CLEC12A, CLEC4A, CLEC7A, CMTM6, COTL1, CR1, CREBL2,
CSF1R, CSF2RB, CSK, CTSS, CYTH4, DCANP1, DENND4B, DOCK2, DOCK8, DOK2, EFHD2, EMB, EMILIN2, ESPNL, EVI2B, EVL, FCGR2C, FCN1, FES, FGD2, FGL2, FGR, FHOD1, FMNL1, FPR3,
FURIN, GLIPR2, GMIP, GNAI2, GPSM3, GRK2, HCK, HCLS1, HK3, HLA-DMB, HLA-DPA1, HLA-DPB1, HLA-DQB1, HLA-DRA, HLA-DRB1, HLA-DRB3, HRH2, IGSF6, IKZF1, IL10RA, IL13RA1, IL17RA, IL1R2, ITGAM, ITGAX,
ITGB2, JAML, KCNK13, KCNQ1, KLF13, LAPTM5, LCP1, LEF1, LGALS2, LILRA1, LILRA2, LIPA, LRRC25, LSP1, LY75, LYZ, MAN2B1, MARCHF1, MGAT1, MMP12, MPEG1, MRC1, MRTFA, MS4A6A, MYO1F,
NAGA, NAIP, NAPSB, NCF2, NCKAP1L, NFAM1, NLRC4, NOD2, NPR1, NRROS, OGFRL1, OSCAR, PARVG, PICALM, PIK3CG, PIK3R5, PLBD1, PLCB2, PLEKHO2, PNPLA6, PPM1M, PPT1, PRKCD, PTAFR, PTPN6,
PTPRE, PTPRJ, RAPGEF1, RELT, RGS14, RIN3, RNASE6, RPS6KA1, RUFY4, SAMHD1, SASH3, SCIMP, SH3BP1, SH3TC1, SIGLEC10, SIGLEC14, SIGLEC22P, SIGLEC9, SIRPA, SIRPB2, SLAMF8, SLC12A9, SLC27A3, SLC46A2, SMAP2,
SPI1, SPN, STAT6, STXBP2, SYK, TCF7, TFEC, THEMIS2, TIFAB, TLDC2, TLR8, TMEM273, TNFSF13, TRBV5-5, TREML2, TRPV2, TTC7A, TYK2, VASH1, VASP, VSIR, WAS, WDFY4, WIPF1, ZNF366
